cortical actin cytoskeleton
Xenopus laevis, Gene Ontology annotations

The portion of the actin cytoskeleton, comprising filamentous actin and associated proteins, that lies just beneath the plasma membrane.

Identifier: GO:0030864
Parent terms: is a cortical cytoskeleton; part of actin cytoskeleton
Child terms with annotated genes: spectrin (4); terminal web (2)
Aspect: cellular component
Evidence codes: IEA electronic annotation

Genes annotated directly (1):
- sptbn1.L (spectrin, beta, non-erythrocytic 1 L homeolog): located in, IEA

Further genes annotated to more specific terms (5):
- actn1.S (actinin alpha 1 S homeolog)
- sptb.L (spectrin beta, erythrocytic L homeolog)
- actn1.L (actinin alpha 1 L homeolog)
- sptbn2.L (spectrin, beta, non-erythrocytic 2 L homeolog)
- sptbn4.L (spectrin, beta, non-erythrocytic 4 L homeolog)
